Tortuous lymphatic vessels
Homo sapiens, Human Phenotype Ontology gene annotations

The presence of an increased number of twists and turns of lymphatic vessels.

Identifier: HP:0033986
Synonyms: Tortuous lymphatics
Parent terms: is a Abnormal lymphatic vessel morphology

Genes with this phenotype in their diseases (1):
- CELSR1 (cadherin EGF LAG seven-pass G-type receptor 1): lymphatic malformation 9 (OMIM:619319, 1/2)
